CYP3A43 (Homo sapiens): relations recorded in curated interaction databases

CYP3A43 interacts with BPIFB1 (BioGRID) [PMID 33961781]; CTSG (BioGRID) [PMID 33961781]; DVL2 (BioGRID) [PMID 34299191]; FGB (BioGRID) [PMID 33961781]; FGG (BioGRID) [PMID 33961781]; GCA (BioGRID) [PMID 33961781]; H1-5 (BioGRID) [PMID 33961781]; HNF1A (BIND) [PMID 14988562]; HNF4A (BIND) [PMID 14988562]; HP (BioGRID) [PMID 33961781]; JCHAIN (BioGRID) [PMID 33961781]; KPRP (BioGRID) [PMID 33961781]; LCN2 (BioGRID) [PMID 33961781]; LCP1 (BioGRID) [PMID 33961781]; LTF (BioGRID) [PMID 33961781]; MMP9 (BioGRID) [PMID 33961781]; MNDA (BioGRID) [PMID 33961781]; MPO (BioGRID) [PMID 33961781]; OCIAD2 (IntAct/BioGRID) [PMID 30021884]; ONECUT1 (BIND) [PMID 14988562]; PHKA1 (BioGRID) [PMID 33961781]; PRKN (BioGRID) [PMID 35256949]; PRTN3 (BioGRID) [PMID 33961781]; VIM (BioGRID) [PMID 33961781].